Gene list: pure red-cell aplasia
Species: Homo sapiens
Database: Harmonizome dataset DISEASES Text-mining Gene-Disease Association Evidence Scores
Set type: disease
Association: gene-disease associations from automated text-mining of biomedical literature
Measurement: association by text-mining

Genes (77):
- EPO (erythropoietin)
- RPS19 (ribosomal protein S19)
- RPL35 (ribosomal protein L35)
- RPS17 (ribosomal protein S17)
- RPL35A (ribosomal protein L35a)
- RPS24 (ribosomal protein S24)
- EPOR (erythropoietin receptor)
- RPL11 (ribosomal protein L11)
- RPL5 (ribosomal protein L5)
- RPS21 (ribosomal protein S21)
- RPL27 (ribosomal protein L27)
- RPL23A (ribosomal protein L23a)
- RPL36 (ribosomal protein L36)
- B3GAT1 (beta-1,3-glucuronyltransferase 1)
- RPL39 (ribosomal protein L39)
- RPL7P32 (ribosomal protein L7 pseudogene 32)
- HP (haptoglobin)
- HPR (haptoglobin-related protein)
- RPL26L1 (ribosomal protein L26 like 1)
- RPL26 (ribosomal protein L26)
- RPL8 (ribosomal protein L8)
- KRT84 (keratin 84)
- CD52 (CD52 molecule)
- ABO (ABO, alpha 1-3-N-acetylgalactosaminyltransferase and alpha 1-3-galactosyltransferase)
- RPS4X (ribosomal protein S4 X-linked)
- RPS3A (ribosomal protein S3A)
- CD4 (CD4 molecule)
- RPLP2 (ribosomal protein lateral stalk subunit P2)
- FLVCR1 (FLVCR choline and heme transporter 1)
- RPL14 (ribosomal protein L14)
- PIGA (phosphatidylinositol glycan anchor biosynthesis class A)
- RPL19 (ribosomal protein L19)
- RPS4Y1 (ribosomal protein S4 Y-linked 1)
- KRT83 (keratin 83)
- RPL7 (ribosomal protein L7)
- RPL3 (ribosomal protein L3)
- RPS15 (ribosomal protein S15)
- E2F8 (E2F transcription factor 8)
- HLA-C (major histocompatibility complex, class I, C)
- FUT1 (fucosyltransferase 1 (H blood group))
- ALB (albumin)
- KLRC1 (killer cell lectin like receptor C1)
- KLRD1 (killer cell lectin like receptor D1)
- CD34 (CD34 molecule)
- BIN3 (bridging integrator 3)
- GYPE (glycophorin E (MNS blood group))
- E2F6 (E2F transcription factor 6)
- CD28 (CD28 molecule)
- NAAA (N-acylethanolamine acid amidase)
- HAS1 (hyaluronan synthase 1)
- THEM5 (thioesterase superfamily member 5)
- TF (transferrin)
- NCAM1 (neural cell adhesion molecule 1)
- AGO2 (argonaute RISC catalytic component 2)
- SLC16A2 (solute carrier family 16 member 2)
- E2F5 (E2F transcription factor 5)
- HLA-E (major histocompatibility complex, class I, E)
- FTH1 (ferritin heavy chain 1)
- FTL (ferritin light chain)
- IL2 (interleukin 2)
- GYPA (glycophorin A (MNS blood group))
- UBA52 (ubiquitin A-52 residue ribosomal protein fusion product 1)
- TP53 (tumor protein p53)
- PKHD1 (PKHD1 ciliary IPT domain containing fibrocystin/polyductin)
- CEACAM8 (CEA cell adhesion molecule 8)
- RPS27A (ribosomal protein S27a)
- F8 (coagulation factor VIII)
- IFNA1 (interferon alpha 1)
- GYPC (glycophorin C (Gerbich blood group))
- TCN2 (transcobalamin 2)
- UBB (ubiquitin B)
- CD5 (CD5 molecule)
- RHCE (Rh blood group CcEe antigens)
- PRF1 (perforin 1)
- ACVRL1 (activin A receptor like type 1)
- FIP1L1 (factor interacting with PAPOLA and CPSF1)
- IL3 (interleukin 3)
